Regulon: AT5G18450 binding targets
Species: Arabidopsis thaliana
Database: Plant Cistrome DAP-seq (O'Malley et al. 2016)
Family: AP2EREBP
Product: Integrase-type DNA-binding superfamily protein
GEO sample: GSM1925050
Assay: DAP-seq on native, methylated leaf genomic DNA
Peaks: 2405
Target rule: peak summit from 1,000 bp upstream to 200 bp downstream of the gene start

Genes with a peak near their start (787):
ABA2, ABCG12, ABCI17, ABR1, ACBP1, ACBP3, ACD32.1, ADK1, AFH14, AGG3, AGO2, AGO3, AGP11, AGP17, AGP6, AHG1, AIRP2, AME3, AMP1, AMT1;1, AMT1;3, APE1, APK4, ARLA1C, ARP6,
ASA2, ASG3, ASP3, At17.1, AT1G01350, AT1G01570, AT1G01910, AT1G01920, AT1G02060, AT1G02410, AT1G02710, AT1G02890, AT1G03030, AT1G03150, AT1G04200, AT1G04560, AT1G04670, AT1G04930, AT1G04945, AT1G05136, AT1G05860, AT1G06470, AT1G06630, AT1G06790, AT1G07310,
AT1G07660, AT1G08390, AT1G10320, AT1G10330, AT1G11230, AT1G11240, AT1G11540, AT1G11630, AT1G11640, AT1G11850, AT1G11930, AT1G12050, AT1G12960, AT1G14590, AT1G15060, AT1G15825, AT1G15830, AT1G16040, AT1G16210, AT1G16680, AT1G19230, AT1G19680, AT1G19960, AT1G20100, AT1G20480,
AT1G20490, AT1G21070, AT1G21160, AT1G21528, AT1G21610, AT1G21770, AT1G21990, AT1G22410, AT1G23390, AT1G23410, AT1G23580, AT1G23700, AT1G24290, AT1G25360, AT1G26160, AT1G26250, AT1G26400, AT1G26500, AT1G27090, AT1G27135, AT1G27150, AT1G27880, AT1G27990, AT1G29041, AT1G29785,
AT1G29790, AT1G30590, AT1G30730, AT1G30800, AT1G31150, AT1G31760, AT1G32290, AT1G32570, AT1G32690, AT1G33250, AT1G36150, AT1G42480, AT1G44224, AT1G47497, AT1G49650, AT1G49790, AT1G50390, AT1G50400, AT1G51370, AT1G52342, AT1G52510, AT1G52860, AT1G53010, AT1G54050, AT1G54070,
AT1G55210, AT1G55365, AT1G55880, AT1G55890, AT1G56080, AT1G56085, AT1G60380, AT1G61575, AT1G61920, AT1G62333, AT1G62422, AT1G62490, AT1G63980, AT1G64370, AT1G64500, AT1G66540, AT1G68500, AT1G68950, AT1G69280, AT1G69300, AT1G69460, AT1G69485, AT1G70150, AT1G70620, AT1G70650,
AT1G71180, AT1G71370, AT1G71530, AT1G71850, AT1G71900, AT1G72100, AT1G72530, AT1G72810, AT1G73320, AT1G73750, AT1G74370, AT1G74770, AT1G74780, AT1G74929, AT1G75000, AT1G75860, AT1G75870, AT1G76170, AT1G76880, AT1G77010, AT1G77405, AT1G77480, AT1G77680, AT1G77940, AT1G78040,
AT1G78910, AT1G79160, AT1G80520, AT2G01020, AT2G01021, AT2G01023, AT2G01480, AT2G02061, AT2G03250, AT2G04090, AT2G04790, AT2G04900, AT2G13440, AT2G15695, AT2G15980, AT2G16220, AT2G16890, AT2G17860, AT2G17930, AT2G17940, AT2G18520, AT2G18840, AT2G19410, AT2G19572, AT2G19930,
AT2G19940, AT2G20060, AT2G20170, AT2G20250, AT2G20330, AT2G20625, AT2G21045, AT2G21480, AT2G22600, AT2G23100, AT2G23110, AT2G24360, AT2G25760, AT2G26100, AT2G27505, AT2G28400, AT2G28450, AT2G28460, AT2G30560, AT2G31410, AT2G32130, AT2G33550, AT2G33690, AT2G34970, AT2G35075,
AT2G35450, AT2G35460, AT2G35540, AT2G35612, AT2G35615, AT2G35920, AT2G36130, AT2G36970, AT2G37310, AT2G37320, AT2G37370, AT2G37530, AT2G37980, AT2G38660, AT2G39020, AT2G40200, AT2G40560, AT2G40760, AT2G41225, AT2G41231, AT2G41760, AT2G42170, AT2G42320, AT2G43110, AT2G43150,
AT2G43340, AT2G43550, AT2G43780, AT2G43800, AT2G44730, AT2G44860, AT2G44940, AT2G45161, AT2G46120, AT2G47340, AT3G01060, AT3G01210, AT3G01705, AT3G02120, AT3G02740, AT3G03890, AT3G03920, AT3G04350, AT3G04650, AT3G05620, AT3G05625, AT3G06142, AT3G06630, AT3G06962, AT3G06970,
AT3G06980, AT3G07530, AT3G07910, AT3G09410, AT3G09430, AT3G09440, AT3G09505, AT3G09850, AT3G09860, AT3G10810, AT3G11390, AT3G11591, AT3G12345, AT3G12470, AT3G13280, AT3G13335, AT3G13500, AT3G13580, AT3G13594, AT3G13740, AT3G13780, AT3G14480, AT3G15251, AT3G15290, AT3G15780,
AT3G15920, AT3G15930, AT3G15940, AT3G17920, AT3G18250, AT3G18310, AT3G18362, AT3G18535, AT3G19920, AT3G22100, AT3G24600, AT3G24840, AT3G24860, AT3G26110, AT3G26115, AT3G26130, AT3G26610, AT3G27340, AT3G27680, AT3G28140, AT3G28330, AT3G28580, AT3G29300, AT3G30705, AT3G41761,
AT3G41979, AT3G44140, AT3G44950, AT3G45740, AT3G46570, AT3G47910, AT3G48120, AT3G48550, AT3G48800, AT3G48810, AT3G50140, AT3G50270, AT3G50790, AT3G50835, AT3G52960, AT3G54630, AT3G56830, AT3G57490, AT3G57570, AT3G58676, AT3G59068, AT3G60200, AT3G60897, AT3G60980, AT3G61100,
AT3G61560, AT3G62710, AT4G00530, AT4G00755, AT4G00893, AT4G00895, AT4G01400, AT4G01410, AT4G01985, AT4G02250, AT4G02370, AT4G02760, AT4G02820, AT4G04925, AT4G09160, AT4G10270, AT4G10390, AT4G10520, AT4G10740, AT4G10810, AT4G10815, AT4G10955, AT4G11270, AT4G11870, AT4G13110,
AT4G13500, AT4G13720, AT4G15120, AT4G15460, AT4G15750, AT4G16710, AT4G19010, AT4G19150, AT4G20030, AT4G21660, AT4G22470, AT4G24025, AT4G24030, AT4G24231, AT4G24550, AT4G30940, AT4G31010, AT4G31070, AT4G31420, AT4G31430, AT4G33985, AT4G35380, AT4G35910, AT4G35985, AT4G37280,
AT4G37895, AT4G38225, AT4G38560, AT4G38670, AT4G38820, AT5G01881, AT5G01910, AT5G02710, AT5G02815, AT5G03030, AT5G03110, AT5G04160, AT5G04790, AT5G04800, AT5G04885, AT5G05240, AT5G05480, AT5G06450, AT5G06750, AT5G06755, AT5G10340, AT5G10900, AT5G10910, AT5G11620, AT5G11840,
AT5G11980, AT5G12100, AT5G13340, AT5G13350, AT5G14790, AT5G16235, AT5G16810, AT5G16860, AT5G17040, AT5G17680, AT5G19025, AT5G19150, AT5G19151, AT5G19370, AT5G19860, AT5G20660, AT5G21125, AT5G24450, AT5G24460, AT5G25070, AT5G25080, AT5G25230, AT5G25800, AT5G27370, AT5G27980,
AT5G35660, AT5G35960, AT5G38670, AT5G41450, AT5G41850, AT5G41860, AT5G42110, AT5G42120, AT5G42190, AT5G42570, AT5G43190, AT5G44230, AT5G46730, AT5G47090, AT5G49138, AT5G51130, AT5G51170, AT5G51440, AT5G51920, AT5G53260, AT5G53340, AT5G53588, AT5G53590, AT5G53850, AT5G54970,
AT5G55070, AT5G56140, AT5G58530, AT5G60460, AT5G60680, AT5G60990, AT5G61412, AT5G62200, AT5G62370, AT5G62580, AT5G62650, AT5G62840, AT5G62865, AT5G62900, AT5G63460, AT5G63480, AT5G64090, AT5G64160, AT5G64430, AT5G64730, AT5G65170, AT5G66440, AT5G66980, AT5G67290, AT5G67411,
AT5G67510, ATAF1, ATCHX8, ATG10, ATL43, ATMAP4K ALPHA1, ATPMEPCRC, ATRER1C1, ATSUV3, ATZW10, B160, B73, BARD1, BETA-OHASE 1, BGLU3, BG_PPAP, BIO1, BSK1, BSK7, bZIP16, CAT5, CAT7, CCD7, CDKD1;3, CEN2,
CID13, CIL, CKB1, CKS, CLE42, CLPP6, CNGC10, CRK26, CRR21, CSD2, CSI1, CSY3, CWLP, CXIP4, cycp3;1, CYP71B37, CYP81D4, CYP97B3, DABB1, DGR2, DHAR3, DPA4, DRB3, DUF9, E1 ALPHA,
EC1.5, EDA9, EIF2, EIR1, emb1796, EMB1968, EMB2083, EMB2730, emb2737, EMB2770, EMB2795, EMB3143, ENODL16, ENODL17, ENODL19, ENODL7, ERF11, ESP3, EXPA9, EYE, FACE2, FBH1, FCLY, FH19, FHIT,
FHY1, FLA17, FPA, FRL2, FRS2, FRS6, GALS1, GAUT3, GH3.1, GH9B8, GIK, GlcNAc1pUT1, GLT1, GRF12, GSA2, GSL05, GSL1, GT18, GTE7, GulLO1, GulLO3, HAG1, HHP1, HKL3, HL,
HPR3, HSF3, HSFA3, Hsp70b, HVA22K, ICK3, ICK6, ICME-LIKE2, IDD5, IMD3, IMPL1, IQD25, ISPF, KCS3, KNAT5, KUF1, LARP6c, LBD11, LCV1, LHCB2.3, LHCB6, LIL3:1, LKP2, LOH1, LPA66,
LPP2, LPPbeta, LRS1, LSF1, LUL2, MAF3, MAML-4, MAP70-2, MAPKKK18, MBD9, MED22B, MEE21, MEE66, MEO, MIR777, MIR834, MKK10, MKK7, MLO13, MLP329, MMH-1, MORF1, MPK6, MTM1, MTO2,
MYB77, NAC089, NAGK, NAGS1, NDF5, NDL3, NHL2, NHL3, NIC3, NIMIN-2, NIR1, NOXY2, NP3, NRAMP2, NRAMP3, NRPB7, NTRA, NUDX25, OCT3, OEP37, OPT8, OVA5, OVA9, PA200, PBD2,
PDC2, PDE331, PDF2, PDIL5-1, PDV1, PERK14, PEX13, PGL34, PHYD, POM1, POP4, PPa4, PR4, PRA1.E, PREP2, PRF5, PRP39, PRR7, PSAD-2, PSAO, PSAT1, PSBO1, PSD1, PTAC17, PTP1,
PYL2, QUA1, RAD52-2, RAPTOR1, RBL3, RIE1, RLP22, ROC1, ROC3, ROF1, RPE, RPT2b, RRP4, RS27A, RS2Z32, RSW10, RUG3, SAMBA, SARA1A, SAUR9, SC3, SCC3, SCL21, SCL30A, SDG35,
SDH2-3, SDHAF2, SEC15B, SECE1, SGT1B, SIGF, SIR, SK18, SLK1, SMT1, SNOR30, SNRK2.1, SOL1, SOS5, SPA2, SPL1, SPPL5, SPR1, SRF1, SRS2, STN8, SULTR3;1, SUN2, SYN1, SYP125,
TAF15b, TAPX, TERT, TET15, TEX1, TFIIB, TFIIIA, Tic20-I, TIM13, TIM9, TLP8, TMN7, TOC64-V, TOP3A, TPR3, TRM10, TRXF1, TT5, TTN1, UBA 2, UBP18, UBQ14, UCC3, UGE5, UGT78D3,
UGT85A5, UGT88A1, UMAMIT21, VAR3, VATG3, WDR5b, WPP1, WRKY15, WRKY32, WRKY38, XID, XT1
